Organism: Homo sapiens
Source: ChEA3 tissue library, lymphatic
Content: genes co-expressed with the factor in samples of this tissue

Co-expressed genes (300):
RP1-20I3.3, MC4R, ATP8A2P1, CT45A3, DUSP8P2, CTNNA2, AC013403.13, RP11-122L4.2, FAM163B, CT45A5, DMP1, MTCL1P1, MGARP, ZSCAN5B, CT45A10, ROBO2, PES1P2, RP11-680E19.2, TBL1YP1, DCAF13P1, RP11-1137G4.4, CCL17, MGAT2P2, PTPN5, SLC10A3,
CTAG2, ENTREP2, CTSLP2, GNG8, MOB3C, AICDA, MACROD2, IL13RA2, CA10, HRH3, MGAT2P1, DUSP8P1, SERPINB10, PSKH2, BARX2, FBP2, CTB-52I2.3, SMCP, VN1R53P, RP11-64C12.3, LCE1E, DUX4L27, FRMPD3, TARS2, TEX29,
TSPAN11, ALOX15, BRINP3, TMEM132B, KREMEN2, LRGUK, COL24A1, TMPRSS11A, ACTL8, OVOS2P, PCDH15, TBC1D3P1, SCN4A, HOXC11, LCE1C, HOMER2P2, ESPNL, IGHV1-12, COL26A1, FCER2, RP11-1137G4.5, UTP3, CTPS2, MAGEA4, RASL10A,
FABP6, GNA12, AGAP9, HOXC4, ADAM2, AF277315.13, SNX8, RP11-766F14.2, FTLP15, SDR16C5, PSMC1P5, CCDC54, AMH, RP11-532L16.1, RP11-468N14.1, BPNT1, PTPRT, UBL4A, RP11-252A24.8, RAB15, TAS2R2, RP11-44F21.4, CT45A1, MYADML2, RP11-20D14.4,
PRKRIP1, ERICH2, GSTM2, TBC1D3P2, RP11-399L7.3, MAGEB6, CTD-2342I9.1, DNAJC5B, TBCD, LIX1, RP11-83M16.3, RP13-585F24.1, WEE1, ADAP1, RELL2, CDRT15P2, GAL3ST2, RP11-563H6.1, UGT2B29P, LSM8, PPIAL4C, RPS18P13, AC008694.2, ENAM, DEF8,
SH2B2, ABCD1, SDCCAG8, DNM1P49, DENND6B, LAGE3, HLA-DRB5, PPY2P, LHFPL3, GOLGA6L7, COX6CP2, CTD-2318O12.1, LCE1A, MAP3K7CL, IGLVIVOR22-1, RP11-434D2.9, TNFRSF8, ASIC3, MKNK1, ALG1L8P, TBC1D13, RP11-366M4.8, ENPP3, RP11-269M20.2, RP11-366M4.12,
IL4R, AC090954.5, RSPH6A, SNX29P2, KIAA1549L, CTA-313A17.2, NPIPB11, TNFRSF17, CTD-3088G3.4, RP11-120K18.3, RP11-345J4.6, RP11-325K19.2, RAB35, USP2, GRHPR, EXOSC2, RP11-811O14.1, TOR3A, AKT1S1, SHD, TBC1D3E, CR392000.1, RP11-259G18.1, RP11-83M16.4, VN1R9P,
RPSAP22, UTS2R, VCX3A, CGB2, TBX10, MGAT3, UQCRH, MAGEA9B, KPRP, SNAPC4, RPS3AP42, SAMSN1, CENPV, SEC61G, ISYNA1, FBXO41, LCE1B, TEX14, WNK2, CBX1P3, ADAMTS13, SAMM50, TTLL3, RP11-726G23.10, AC007326.1,
RP11-551L14.7, CYMP, IGKV2-29, RP11-231C14.5, LAMB3, SRPK2, EFCAB9, PRAME, SLC38A5, RP11-815J4.5, RUMY4, CT45A9, RBMY2JP, PGK2, STAG3, NR6A1, TEX22, TSPYL6, RP11-626A5.2, CTD-2521M24.13, CDRT15L2, CHIA, SLITRK6, AC016577.1, CLCN5,
LRWD1, ANKRD30A, RTP1, AC004854.5, RP3-347M6.2, PLK5, RPS3AP6, FTLP12, RP11-609L3.1, TMBIM7P, NLRP11, RP11-22B23.2, POP1, TAS1R3, CLIC6, KCNJ1, INPP5J, CD40, DAP3P1, PYCR2, LINC02210, MYCLP1, FAM3A, RP11-1070B7.2, RP11-215D10.1,
DAP3, RECQL5, SLC2A6, SMKR1, MDH1, NAA10, COL9A2, LAMB4, CCDC24, NSUN5P2, RP11-1212A22.7, UTP14A, TBC1D17, DIPK1A, ZNF511, PDE9A, RUMY1, SPATC1L, EIF1P6, NKRF, LAT2, RP11-726G1.1, RP1-200G19.1, KNCN, RHEX,
LY75, SLIT1, SPATC1, BZW2, BBLN, BATF3, MYL5, IGLJ1, ARHGEF2, TMEM198B, MNX1, RP11-640I15.2, AC005786.3, TARBP1, NOL4, RP11-32A1.2, PPP2R3B, GSTM4, RP11-293B20.2, RP1-321E8.5, SLC25A5, RAB6B, KCNK9, YJEFN3, MYO3B

Transcription factor: TCF24 (transcription factor 24)
